Desbuquois dysplasia
Xenopus laevis, Alliance of Genome Resources disease annotations

An osteochondrodysplasia characterized by short stature, joint laxity, scoliosis, and advanced carpal ossification with a delta phalanx.

Identifier: DOID:0060462
Synonyms: Desbuquois Syndrome; micromelic dwarfism with vertebral and metaphyseal abnormalities and advanced carpotarsal ossification
Parent terms: is a polydactyly; is a osteochondrodysplasia; is a Heterotopic Ossification; is a Joint Instability; is a Dwarfism; is a Craniofacial Abnormalities
Evidence codes: IEA electronic annotation

Associated genes (3):
- cant1.L (calcium activated nucleotidase 1 L homeolog): implicated via orthology, IEA based on CANT1 (Hsa)
- xylt1.L (xylosyltransferase I L homeolog): implicated via orthology, IEA based on XYLT1 (Hsa)
- xylt1.S (xylosyltransferase I S homeolog): implicated via orthology, IEA based on XYLT1 (Hsa)
